# substance-induced psychosis

Organism: Rattus norvegicus
Source: Rat Genome Database disease ontology annotations
Evidence codes: ISO sequence orthology

Psychotic organic mental disorders resulting from the toxic effect of drugs and chemicals or other harmful substance.

Genes annotated directly (17):
- Ace (angiotensin I converting enzyme): ISO from CTD PMID:17196621
- Adora2a (adenosine A2a receptor): ISO from CTD PMID:20799992
- Akt1 (AKT serine/threonine kinase 1): ISO from CTD PMID:21041608
- Camk2b (calcium/calmodulin-dependent protein kinase II beta): ISO from CTD PMID:17603807
- Esr1 (estrogen receptor 1): ISO from CTD PMID:19386276
- Grm2 (glutamate metabotropic receptor 2): ISO from CTD PMID:20211215
- Gstp1 (glutathione S-transferase pi 1): ISO from CTD PMID:15729709
- Htr1a (5-hydroxytryptamine receptor 1A): ISO from CTD PMID:19747927
- Htr6 (5-hydroxytryptamine receptor 6): ISO from CTD PMID:20705401
- Npy1r (neuropeptide Y receptor Y1): ISO from CTD PMID:19566775
- Oprm1 (opioid receptor, mu 1): ISO from CTD PMID:16402083
- Phb1 (prohibitin 1): ISO from CTD PMID:18504422
- Pick1 (protein interacting with PRKCA 1): ISO from CTD PMID:17606663
- Rgs9 (regulator of G-protein signaling 9): ISO from CTD PMID:17318883
- Slc6a3 (solute carrier family 6 member 3): ISO from CTD PMID:12931138
- Snca (synuclein alpha): ISO from CTD PMID:15542733
- Sod2 (superoxide dismutase 2): ISO from CTD PMID:16807759

Further genes annotated to more specific terms (83):
Il1b, Mapk3, Slc25a12, Pomc, Mir7b, Pnoc, Gad1, Arrb2, Il6, Oprl1, Arhgef10, Hdac4, Ankk1, Htr2a, Ache, Gabrg2, Oprk1, Ager, Ngf, Pten, Drd2, Foxo4, Ntrk2, Rhoa, Nr3c2,
Cat, Camk2a, Tlr2, Dio3, Prl, Bpifa1, Casp3, Igf1r, Rps6ka1, Mir326, Gabrb3, Tlr4, Slc1a2, Ank3, Mat2a, Igfbp7, Igf1, Rasgrf1, Bdnf, Bcl2, Crhr1, Tph2, Gdnf, Mir320a, Mecp2,
Tnf, Slc6a4, Dnmt3b, Hsd11b2, Aldh2, Apoe, Hmgb1, Avp, Per2, Dnmt1, Hdac2, Bax, Hectd4, Agtr1b, Ireb2, Creb1, Bace1, Ube3a, App, C3, Gad2, Setd7, Pdyn, Nos1, Pik3cb,
Mapk1, Mtr, Ehmt2, C5, Grin2b, Nr3c1, Il1rn, Agtr1a

Identifier: DOID:8646
Synonyms: drug psychoses; substance-induced psychoses; toxic psychoses
Parent terms: is a psychotic disorder; is a substance-related disorder; is a Poisoning
Child terms with annotated genes: drug-induced mental disorder (6); alcohol-induced mental disorder (51); subacute delirium (33)
